positive regulation of cell activation (GO:0050867)
Mus musculus, miEAA, GO Annotations indirect mature

microRNAs (9):
mmu-miR-122-5p, mmu-miR-9-5p, mmu-miR-297a-5p, mmu-miR-199a-5p, mmu-miR-26a-1-3p, mmu-miR-214-3p, mmu-miR-26a-5p, mmu-miR-425-5p, mmu-miR-375-3p
